# I-SMAD binding

Organism: Canis lupus familiaris
Source: Gene Ontology annotations
Aspect: molecular function
Evidence codes: IBA biological aspect of ancestor; IEA electronic annotation

Binding to an inhibitory SMAD signaling protein.

Genes annotated directly: enables, IBA; IEA (7):
- AXIN1 (axin 1)
- AXIN2 (axin 2)
- SMAD2 (SMAD family member 2)
- SMAD4 (SMAD family member 4)
- SMAD5 (SMAD family member 5)
- SMAD6 (SMAD family member 6)
- SMAD7 (SMAD family member 7)

Genes annotated directly: enables, IEA (6):
SMAD3, SMURF1, SMAD9, ACVR1B, CTNNB1, SMAD1

Identifier: GO:0070411
Parent terms: is a SMAD binding
